Organism: Saccharomyces cerevisiae S288C
Source: Saccharomyces Genome Database phenotype annotations

Genes whose perturbation gives this phenotype (1):
- PAH1 (phosphatidate phosphatase PAH1): conditional, classical genetics PMID:17971454

Phenotype: chemical compound accumulation: abnormal (lipid)
Parent terms: is a chemical compound accumulation: abnormal
